Organism: Mus musculus
Source: Alliance of Genome Resources disease annotations
Evidence codes: IEA electronic annotation; TAS traceable author statement

Associated genes (1):
- Hgsnat (heparan-alpha-glucosaminide N-acetyltransferase): implicated, TAS (Hgsnat<em1Scher>) PMID:40126917; TAS (Hgsnat<tm1a(EUCOMM)Wtsi>) PMID:27491071; TAS (Hgsnat<Gt(IST11912G1)Tigm>) PMID:25567323; 2 more | implicated via orthology, IEA based on HGSNAT (Hsa), Hgsnat (Dme)

Disease: mucopolysaccharidosis type IIIC
A mucopolysaccharidosis III that has material basis in homozygous or compound heterozygous mutation in the HGSNAT gene on chromosome 8p11.2-p11.1.
Identifier: DOID:0111393
Synonyms: Acetyl-CoA alpha-glucosaminide acetyltransferase deficiency; heparan-alpha-glucosaminide N-acetyltransferase deficiency; HGSNAT deficiency; MPS 3 C; MPS3C; MPS III C
Parent terms: is a autosomal recessive disease; is a mucopolysaccharidosis III
